# response to leukemia inhibitory factor

Organism: Rattus norvegicus
Source: Gene Ontology annotations
Aspect: biological process
Evidence codes: ISO sequence orthology

Any process that results in a change in state or activity of a cell or an organism (in terms of movement, secretion, enzyme production, gene expression, etc.) as a result of a leukemia inhibitory factor stimulus.

Genes annotated directly (2):
- Ext1 (exostosin glycosyltransferase 1): acts upstream of or within, ISO
- Fosl2 (FOS like 2, AP-1 transcription factor subunit): acts upstream of or within, ISO

Further genes annotated to more specific terms (257):
Abcd4, Abcg4, Adam23, Arid5b, B3gnt2, Bcat2, Bclaf1, Bspry, Cacnb4, Cacybp, Calml5, Chchd4, Creb1, Crnkl1, Ctbp2, Cth, Dtx1, Eed, Eef1e1, Efhc2, Egln3, Eif4a2, Elavl2, Enah, Eps8,
Fgf4, Foxd3, Fzd4, Gclm, Gfpt2, Gldc, Gnpnat1, Gtf2h1, Hells, Hk2, Hnrnpu, Icam1, Ildr1, Ina, Jarid2, Kat6b, Kdm3a, Kdm5b, Klf4, Klf5, Laptm5, Lrat, Lrba, Lrrc2, Mat2a,
Mga, Mir100, Mir103a1, Mir103a2, Mir106a, Mir125a, Mir125b1, Mir125b2, Mir127, Mir130b, Mir133a1, Mir135a2, Mir137, Mir142, Mir145, Mir146a, Mir150, Mir152, Mir16-2, Mir17, Mir181a-1, Mir181a2, Mir181c, Mir182, Mir183,
Mir185, Mir18a, Mir190a, Mir190a-2, Mir190b, Mir191, Mir193b, Mir196a1, Mir196a2, Mir199a2, Mir19b1, Mir19b2, Mir1a-1, Mir200a, Mir200b, Mir200c, Mir204, Mir205, Mir206, Mir20b, Mir21, Mir210, Mir211, Mir216a, Mir216b,
Mir217, Mir219-2, Mir219a1, Mir223, Mir224, Mir24-1, Mir24-2, Mir27a, Mir27b, Mir28, Mir293, Mir295-1, Mir295-2, Mir296, Mir298, Mir29a, Mir29b-3, Mir29b1, Mir29b2, Mir301a, Mir301b, Mir322, Mir322-2, Mir323, Mir324,
Mir331, Mir339, Mir340, Mir340-2, Mir342, Mir345, Mir34a, Mir34b, Mir34c, Mir3582, Mir363, Mir365b, Mir370, Mir381, Mir382, Mir409, Mir410, Mir431, Mir433, Mir449a, Mir449c, Mir450a1, Mir450b-1, Mir450b-2, Mir455,
Mir489, Mir493, Mir494, Mir500, Mir503, Mir503-2, Mir532, Mir542, Mir542-2, Mir542-3, Mir544, Mir592, Mir652, Mir665, Mir671, Mir676, Mir7-1, Mir7-2, Mir764, Mir7b, Mir878, Mir881, Mir9-1, Mir9-2, Mir9-3,
Mir92a1, Mir92a2, Mir96, Mir99a, Mirlet7i, Mkrn1, Mpc1, Mras, Mrpl15, Msc, Mtf2, Myb, Mybl2, Mynn, Nefh, Nfyb, Nme7, Nol8, Nr5a2, Nrp2, Nucleolin, Nup35, Otx2, Padi2, Parp16,
Pax6, Pcolce, Pcolce2, Pdcd10, Pfkp, Phc1, Piga, Pla2g10, Pml, Pmm1, Polr1f, Pou5f1, Prdm5, Ptp4a3, Rarg, Rfx2, Rif1, Rnf125, Rnf138, Rnmt, Rps16, Sbno2, Sdad1, Serpine1, Shmt1,
Sirt1, Slc25a5, Smad7, Smarca5, Snx10, Socs3, Sox1, Sox17, Spock2, Spp1, Spry2, Spry4, Srm, Srsf3, Srsf7, Sstr1, Stoml1, Sycp3, Syngr1, Tex14, Tfrc, Tle4, Tnfsf11, Trim2, Trim25,
Ubtf, Ubxn2a, Vegfc, Wdr35, Xbp1, Xrcc5, Zfp42

Identifier: GO:1990823
Synonyms: response to CDF; response to cholinergic differentiation factor; response to LIF
Parent terms: is a response to cytokine
Child terms with annotated genes: cellular response to leukemia inhibitory factor (257)
